Organism: Homo sapiens
Source: Harmonizome dataset DisGeNET Gene-Phenotype Associations
Set type: phenotype
Association: gene-phenotype associations curated from genetic association studies
Measurement: genetic association by data aggregation from genome-wide association and other genetic association studies

Genes (569):
A2ML1, AAAS, ABCC8, ABCD1, ABHD5, ACAD9, ACADM, ACADVL, ACE2, ACHE, ACTA1, ACTB, ACTL6B, ACY1, ADA2, ADAR, ADPRS, ADSS1, AFG3L2, AGK, AGL, AGRN, AGTPBP1, AIFM1, ALAS2,
ALB, ALDH18A1, ALG2, ALS2, AMPD1, ANK1, ANO5, ANOS1, AP5Z1, APLN, APP, APTX, AQP4, AR, ARMC5, ARSA, ASAH1, ASCC1, ATL1, ATP13A2, ATP1A3, ATP5F1D, ATP7A, ATXN1, ATXN7,
B3GALNT2, B3GNT1, B4GALNT1, BCL2, BCOR, BCS1L, BEST1, BICD2, BIN1, BRAF, BRCA1, BRCA2, BSCL2, BTD, C19orf12, C1QA, C1R, C9orf72, CACNA1A, CACNA1S, CAMKMT, CAPN1, CAPN3, CASK, CAT,
CAV1, CAV3, CCDC141, CCDC78, CCL18, CCL2, CCN2, CCN6, CCND3, CCR6, CD274, CDC73, CEP126, CFL2, CFTR, CHCHD10, CHD7, CHKB, CHRNA4, CHRNB1, CHRND, CHST14, CLCN1, CLCNKB, CNBP,
CNNM2, CNTF, COL12A1, COL13A1, COL1A1, COL1A2, COL4A1, COL5A1, COL5A2, COL6A1, COL6A2, COL6A3, COQ7, COX5A, COX8A, CPLANE1, CPOX, CPT2, CRP, CRPPA, CRYAB, CSF2, CSF3, CUL9, CYP11B1,
CYP11B2, CYP19A1, CYP27A1, CYP27B1, CYP2R1, CYP7B1, D2HGDH, DAG1, DARS2, DCC, DCTN1, DDHD1, DDHD2, DES, DGUOK, DMD, DMPK, DNAH8, DNAJC19, DNM2, DOK7, DPM3, DSTYK, DUSP6, DUX4,
DYNC1H1, DYSF, EEF1A2, EGR2, EMD, EPB42, ERCC6, ERCC8, ERLIN2, ETFA, ETFB, ETFDH, EXOSC8, EXT1, EXT2, FABP3, FAM111B, FBN1, FBN2, FBXO38, FDX2, FES, FEZF1, FGD4, FGF17,
FGF23, FGF8, FGFR1, FHL1, FIP1L1, FKRP, FKTN, FLI1, FLNC, FLRT3, FMR1, FOXC2, FOXE1, FSD1, FSD1L, FUS, FXN, GAA, GABRA3, GARS1, GBA1, GBA2, GBE1, GCH1, GCK,
GFPT1, GH1, GJA1, GJB1, GLDN, GMPPB, GNAS, GNE, GPI, GSK3B, GTF2IRD1, GYG1, HADHA, HADHB, HAMP, HBB, HCN1, HDAC2, HESX1, HEXA, HEXB, HJV, HLA-B, HLA-DQA1, HLA-DQB1,
HLA-DRB1, HMBS, HMGCR, HNRNPDL, HS6ST1, HSPB1, HSPB3, HSPB8, HSPD1, HSPG2, HYCC1, IFIH1, IFRD1, IGF1, IGFALS, IGFBP1, IGHMBP2, IL12B, IL17RD, IL2RA, IMMT, INS, IRAK1, IRF2BP2, IRF2BPL,
IRF5, ISCU, ISG20, ITGA7, KAT6B, KCNH2, KCNJ11, KCNJ18, KCNJ5, KIF1A, KIF1B, KIF5A, KISS1R, KLHL41, KRAS, L1CAM, LAMA2, LARGE1, LEP, LIMS2, LMNA, LPIN1, LRP4, LYRM7, LZTR1,
MAD2L1BP, MAP6, MATR3, MB, MCAT, MECP2, MET, MFN2, MGAM, MICU1, MIP, MLX, MMD, MORC2, MORC3, MPV17, MPZ, MRAS, MSTN, MSTO1, MT-ATP6, MT-CO1, MT-CO2, MT-CO3, MT-ND1,
MT-ND2, MT-ND3, MT-ND4, MT-ND5, MT-ND6, MTHFR, MTM1, MTMR14, MTRFR, MUSK, MYBPC1, MYH14, MYH2, MYH3, MYH7, MYH8, MYO9A, MYOT, MYPN, NABP1, NAGA, NBN, NDP, NDRG1, NDUFAF3,
NDUFB8, NDUFS2, NEB, NEFH, NEFL, NEU1, NF1, NF2, NFASC, NFU1, NIPA1, NKX2-1, NKX2-5, NOTCH1, NOX4, NPM1, NPTX2, NRAS, NSMF, NT5C1A, NTF3, NUMA1, NUP62, OPA1, OPTN,
PABPN1, PAX7, PAX8, PDCD1, PDE11A, PDE8B, PDGFB, PDK3, PDK4, PDX1, PEX11B, PEX13, PEX5, PEX7, PFKM, PFN1, PGD, PGK1, PGM1, PHKA1, PHKB, PIEZO2, PIGA, PIK3C2A, PIK3R5,
PKD1, PKM, PLA2G4A, PLA2G6, PLAT, PLEKHM3, PLP1, PML, PMM2, PMP22, PNPLA8, POLG, POLR3A, POMGNT1, POMGNT2, POMK, POMT1, POMT2, POU3F4, PPOX, PPP1R1A, PREPL, PRKAA1, PRKAA2, PRKAB1,
PRKACA, PRKAR1A, PRMT8, PRNP, PROK2, PROKR2, PRPF6, PRPH, PRPS1, PSAP, PSEN1, PSMB8, PTPN11, PTPN22, PTRH2, QRICH1, RAB7A, RAF1, RARA, RASA2, RBCK1, REEP1, REN, RIT1, RNASEH1,
RNMT, RO60, RPS6KA3, RRAS, RTN2, RTTN, RXYLT1, RYR1, RYR2, SARS1, SCN11A, SCN4A, SCN8A, SCNN1A, SCNN1B, SCNN1G, SCO2, SDHA, SDHAF1, SDHD, SELENON, SEMA3A, SEPSECS, SEPTIN9, SFRP4,
SGCA, SGCD, SGCG, SH3TC2, SHBG, SI, SLC12A3, SLC18A3, SLC22A5, SLC25A19, SLC25A20, SLC25A24, SLC25A26, SLC25A4, SLC25A46, SLC26A4, SLC33A1, SLC34A1, SLC34A3, SLC4A1, SLC5A7, SLC7A7, SLK, SMARCB1, SMCHD1,
SMN1, SMN2, SMPD1, SNAP25, SNCA, SNRPN, SNURF, SOD1, SOS1, SOS2, SOST, SOX10, SPARC, SPART, SPAST, SPG11, SPG21, SPG7, SPP1, SPR, SPRR2A, SPRY4, SPTA1, SPTB, SPTBN1,
STAC3, STAT3, STAT4, STAT5B, STIM1, STK25, STMN1, SUFU, SURF1, SYNE1, SYT2, TACR3, TANGO2, TAOK3, TARDBP, TBCD, TBL1XR1, TCAP, TCN2, TFG, TGFB1, TIMM50, TIPE2, TLR7, TMEM126B,
TMEM165, TNFRSF11B, TNPO3, TNS3, TOR1AIP1, TP53, TPM1, TPM2, TPM3, TRDN, TRH, TRIM2, TRIM21, TRIP4, TRMT5, TRMU, TRPM7, TRPV4, TSFM, TSHR, TTC19, TTN, TTPA, TTR, TUBB6,
TWNK, UTRN, VCP, VEGFA, VGF, VRK1, WARS2, WASHC5, WDR11, WLS, XK, XYLT2, YARS1, YARS2, ZBTB16, ZC4H2, ZFYVE26, ZFYVE27, ZMPSTE24

Gene set: Muscle Weakness
Reduced strength of muscles. (Human Phenotype Ontology, HP_0001324)
Link: https://www.disgenet.org/browser/0/1/0/C1698196
